Relations of Homo sapiens MTMR2 in curated interaction databases, through Pathway Commons

MTMR2 interacts with BICD2 (BioGRID) [PMID 28718761]; CASK (BioGRID) [PMID 28675297]; CASS4 (IntAct) [PMID 31413325]; CCDC22 (IntAct/BioGRID) [PMID 25659891, 27880917, 28514442, 33961781]; COX7A2 (BioGRID) [PMID 35271311]; CPSF6 (BioGRID) [PMID 35271311]; CTPS2 (BioGRID) [PMID 22863883]; DISC1 (IntAct) [PMID 31413325]; DLG1 (BioGRID) [PMID 25659891, 28675297]; DR1 (BioGRID) [PMID 35271311]; EBNA1BP2 (BioGRID) [PMID 27432908]; EHD4 (BioGRID) [PMID 22863883]; ELAVL1 (BioGRID) [PMID 19322201]; ERBB3 (IntAct/BioGRID) [PMID 28065597]; ERBB4 (IntAct/BioGRID) [PMID 28065597]; EYA3 (BioGRID) [PMID 27432908]; G6PD (BioGRID) [PMID 35271311]; GADD45GIP1 (BioGRID) [PMID 27432908]; HBP1 (BioGRID) [PMID 28675297]; HNF4A (BIND) [PMID 14988562]; HSF1 (BioGRID) [PMID 22863883]; IQCJ-SCHIP1 (BioGRID) [PMID 33961781]; LIN7A (BioGRID) [PMID 28675297]; LIN7C (BioGRID) [PMID 28675297]; LRSAM1 (BioGRID) [PMID 22863883].
MTMR2 interacts with LUC7L3 (BioGRID) [PMID 35271311]; MPP3 (BioGRID) [PMID 28675297]; MPP7 (BioGRID) [PMID 28675297]; MRTO4 (BioGRID) [PMID 27432908]; MTMR1 (IntAct/BioGRID) [PMID 25659891, 27432908, 27880917, 28675297, 35271311]; MTMR10 (IntAct/BioGRID) [PMID 25659891, 27432908, 27880917, 28675297, 35271311]; MTMR11 (IntAct/BioGRID) [PMID 25659891, 27880917]; MTMR12 (IntAct/BioGRID) [PMID 12847286, 25659891, 27880917, 28675297, 35271311]; MTMR9 (IntAct/BioGRID) [PMID 25659891, 27880917, 33961781]; MTRF1 (BioGRID) [PMID 33961781]; NEFL (IntAct/HPRD) [PMID 12837694]; NFKB1 (IntAct/BioGRID) [PMID 27880917]; NUDT16 (BioGRID) [PMID 27432908]; OBSL1 (BioGRID) [PMID 31343991]; OTOL1 (BioGRID) [PMID 28675297]; PLIN3 (BioGRID) [PMID 22863883]; PRKN (BioGRID) [PMID 35256949]; PSIP1 (BioGRID) [PMID 28675297]; RAB5IF (BioGRID) [PMID 35271311]; RFC5 (BioGRID) [PMID 22939629]; ROR2 (IntAct/BioGRID) [PMID 28065597]; RPL10 (BioGRID) [PMID 28675297]; RPL13 (BioGRID) [PMID 28675297]; RPL21 (BioGRID) [PMID 28675297]; RPL3L (BioGRID) [PMID 27432908].
MTMR2 interacts with RPL7A (BioGRID) [PMID 28675297]; RPS17 (BioGRID) [PMID 28675297]; RPS19BP1 (BioGRID) [PMID 27432908]; RSPH1 (IntAct) [PMID 35914814]; S100A2 (BioGRID) [PMID 33961781]; SBF1 (BIND/IntAct/BioGRID/HPRD) [PMID 12668758, 25659891, 27432908, 27880917, 28675297, 35271311]; SBF2 (IntAct/BioGRID) [PMID 25659891, 27880917, 35271311]; SCHIP1 (BioGRID) [PMID 33961781]; SEPSECS (BioGRID) [PMID 27432908, 28675297]; SMU1 (BioGRID) [PMID 28675297]; SNTA1 (BioGRID) [PMID 15123239]; SRSF3 (BioGRID) [PMID 28675297]; SRSF5 (BioGRID) [PMID 28675297]; SZRD1 (BioGRID) [PMID 22863883]; TRIM67 (BioGRID) [PMID 36215168]; TUBA1B (IntAct/BioGRID) [PMID 27880917]; UNK (BioGRID) [PMID 25737280]; WDR97 (BioGRID) [PMID 28675297]; XPNPEP1 (BioGRID) [PMID 22863883]; YWHAE (BioGRID) [PMID 35271311]; ZRANB1 (BioGRID) [PMID 35944360].